isoprenoid metabolic process
Gallus gallus, Gene Ontology annotations

The chemical reactions and pathways involving isoprenoid compounds, isoprene (2-methylbuta-1,3-diene) or compounds containing or derived from linked isoprene (3-methyl-2-butenylene) residues.

Identifier: GO:0006720
Synonyms: isoprenoid metabolism
Parent terms: is a lipid metabolic process
Child terms with annotated genes: terpenoid metabolic process (47); isoprenoid biosynthetic process (23); isoprenoid catabolic process (8); polyprenol metabolic process (2); terpene metabolic process (2)
Aspect: biological process
Evidence codes: IEA electronic annotation

Genes annotated directly (3):
- GGPS1 (geranylgeranyl diphosphate synthase 1): involved in, IEA
- PHYH (phytanoyl-CoA 2-hydroxylase): involved in, IEA
- A0A8V0YSP1: involved in, IEA

Further genes annotated to more specific terms (56):
A0A8V0ZWZ7, ABCA4, ADH1C, ADH6, ALDH1A1, ALDH1A2, ALDH1A3, ALDH3A2, BCO1, BCO2, CEL, COQ2, CYP1B1, CYP26A1, CYP26B1, CYP26C1, CYP2W2, DGAT2, DHDDS, DHRS3, DHRS7, DPM1, DPM2, FDFT1, FDPS,
HMGCR, HMGCS1, HMGCS2, IDI1, ISPD, LMBR1, LOC100859726, LOC121106449, LRAT, MVD, MVK, PDSS1, PDSS2, PECR, PLB1, PMVK, PNPLA4, RBP1, RBP2, RBP4, RDH10, RDH11, RDH14, RDH16, RDH8,
RDH8L2, RETSAT, RGR, RPE65, SRD5A3, TTR
